GO term: UDP-glucosylation
Species: Aspergillus nidulans FGSC A4
Database: Gene Ontology annotations
Description: The covalent attachment of a UDP-glucose residue to a substrate molecule.
Identifier: GO:0097359
Parent terms: is a UDP-alpha-D-glucose metabolic process
Aspect: biological process
Evidence codes: IEA electronic annotation

Genes annotated directly (1):
- ANIA_04623 (putative UDP-glucose:glycoprotein glucosyltransferase): involved in, IEA
